Gene list: transcription regulatory region sequence-specific DNA binding (GO:0000976)
Species: Caenorhabditis elegans
Database: WormEnrichr library GO Molecular Function 2018
Set type: genes annotated to a Gene Ontology molecular function

Genes (119):
alr-1, aptf-1, aptf-2, aptf-3, aptf-4, atf-4, atf-6, atf-8, atfs-1, bed-3, blmp-1, C09F5.3, ceh-14, ceh-20, ceh-27, ceh-30, ceh-31, ceh-32, ceh-33, ceh-34, ceh-36, ceh-44, ceh-63, ceh-88, ceh-93,
ces-1, ces-2, cfi-1, che-1, daf-12, daf-16, daf-3, egl-38, elt-2, elt-6, F10E7.11, fkh-3, fkh-5, fos-1, hbl-1, hizr-1, hlh-1, hlh-14, hlh-15, hlh-2, hlh-25, hlh-27, hlh-3, hlh-4, hlh-6,
let-391, let-418, lim-4, lin-1, lin-14, lin-22, lin-26, lin-29, lin-39, lin-40, lin-54, mab-5, mec-3, mig-32, mls-2, mxl-1, mxl-3, nfi-1, nfx-1, nhr-23, nhr-25, nhr-258, nhr-277, nhr-3, nhr-38,
nhr-43, nhr-48, nhr-6, nhr-67, nhr-8, nhr-85, nob-1, nono-1, pal-1, pha-2, plp-1, plp-2, pop-1, pqn-80, ref-2, scrt-1, sea-1, sem-4, sex-1, skn-1, snai-1, sox-2, syd-9, szy-5, T07F8.4,
tbx-9, tra-1, ttx-1, ttx-3, unc-120, unc-130, unc-3, unc-39, unc-55, unc-86, unc-98, xbp-1, zip-3, zip-6, zip-7, zip-9, ztf-11, ztf-16, ztf-17
